# HS746T

Organism: Homo sapiens
Source: Harmonizome dataset CCLE Cell Line Gene Expression Profiles
Set type: cell line
Association: gene-cell line associations by differential expression of gene across cell lines
Measurement: gene expression by microarray

disease: gastric carcinoma (stomach primary (Cell Line Ontology, CLO_0004094)

High expression (284):
ST7-AS2, ST7-AS1, RFX1, ZBTB49, ST7, TSGA10IP, WFDC3, SNX21, SPATA4, FBXL2, MAPKAP1, C1orf216, SEM1, ABCC9, SPTLC1, PRIM2, C10orf55, GUSB, LOC100505841, ZCWPW2, PLA2G1B, PLIN3, SPHK1, TUBGCP2, DNAJB5,
SLC25A13, SMC3, FADD, HBP1, CPXCR1, IARS1, SLC26A8, CENPO, ASPA, TPGS1, PDAP1, VTI1A, AZI2, PIGL, BRI3, DYNC1LI1, IFI27L1, DTNA, WFDC10B, EXOC7, SH3GL1, LOC340017, PLCZ1, ITPRIP, ING2,
MET, GABRB1, WFDC13, BAG2, SHC3, NOL8, HK1, BET1, PINK1, ATF7IP, DDX50, CTF1, LOC100506314, PTRHD1, KIFBP, MBL1P, PKIA, ARPC1A, LOC100505478, JMJD6, COL19A1, ZDHHC6, NRBF2, CAPZA2, ZNF474,
DNTTIP1, CRTAP, LOC643923, LOC339593, JMJD1C, POFUT4, ELK3, ACOX2, TTLL11, ATL3, SUSD5, GSTO1, FKBP15, SIN3B, HCFC2, RAB23, ZKSCAN5, LINC01023, EDNRA, CTNS, PALM2AKAP2, LOC100049716, ESS2, XPNPEP1, NCDN,
UBXN2A, GEM, SGCE, SMG6, ACTR1A, LOC729296, SAR1A, CCDC71L, TACR1, ZFYVE1, FBXL13, BAIAP2L1, ESM1, ECD, OSBPL6, DPP9, ADTRP, SNX8, NRIP3, HAUS8, STRIP2, ANXA7, PSMD12, LOC157273, USP32,
SULT1B1, SLC26A3, PLD5, DYNC1H1, C14orf119, SMIM7, PDE2A, PNP, CDA, RC3H2, ANGPTL4, LOC171391, PFN4, KLHL40, ADO, RINT1, ZNF654, LY96, MYH16, SLC35F4, MARK3, CPSF4, DUSP5, PRIMPOL, ASL,
PBX3, LAYN, PALS2, BCAP29, VPS26A, SMURF1, MMP14, PSORS1C1, COG1, PLEKHG4, MAP3K3, SLC25A31, CCDC85B, MIR210HG, SGSH, PAEP, STX18, TCEAL1, GNPDA2, SLCO1B3, SFR1, CMC1, NRK, ATP6V1D, SNX9,
ETV1, CCDC124, OMD, SACK1A, INSC, METTL23, PSMB2, GPC5, CEP250, ERCC6L, ZNF451, TMEM171, GPR39, MAP2K4, CFAP96, GRPR, GPATCH2L, C3orf38, GUSBP5, AMPD3, ANK3, LINC02693, LOC100129361, HS3ST3A1, AUH,
DAPK3, TRPV3, ZFP69B, CFAP58, MRPL40, PEX39, CAV2, ATP6V1H, UBXN6, ZSCAN30, DNAJB12, MICU1, SWI5, TINF2, ENO1, CFL2, ZNF226, DSN1, SRP68, CARD19, SLC9A7, MFSD11, BTBD8, CCDC102B, FRMD5,
SPAG4, KRTAP3-3, ZSCAN26, CDCP1, C1QB, OCIAD2, BAIAP2, SLC2A13, KANSL1-AS1, ERC1, MOCS2, BICD2, FLCN, GABRQ, NBN, TP53I3, VWA5A, OTUB2, PROS1, FUT2BP, RBL1, CAMTA2, NDRG1, UFD1, ACSL5,
DMRT1, XCR1, PI4K2A, SRMS, ANTXR2, IL33R, MTCH1, LOC100506082, TCEAL3, LOC646903, CAHM, LOC100505592, MRPL15, TECPR2, RGS20, RWDD2A, TRAV10, ZP1, PITPNC1, HOATZ, LOX, DYNLL2, TUT7, VCPIP1, PDCD6IP,
SPAG9, DNAH11, GYS2, OXSM, ZNF697, SLC22A13, C18orf54, IFNA16, LINC01588

Low expression (259):
SHCBP1, PCDHA10, GCLC, ATP13A5, CNOT11, IMMP2L, ERICH4, DDX52, TTC13, TOMM20, SERPINA2, EBF4, TSNAX, LOC283335, XPNPEP2, TASP1, TFF1, ANKRD49, CHST5, LRRN2, SRRM3, PHKB, FBXO25, CLSTN2, PLCH1,
FAM178B, STARD7, SPINK7, UXS1, PRPH, LRP5L, MYBL2, UBE2N, PPP1R15B, MAL, SPRTN, LOC151484, CNOT2, GSR, PEBP4, HSD11B2, PPP1R14A, UCP1, CDK5R2, FAM167A-AS1, NAT2, UBE2NL, LYZL4, COX5B, PM20D1,
CRYGN, MIAT, IGSF8, SCN4B, PIK3C2B, THEM6, LSM14A, FOXA2, SCAF1, NFKBIB, SNX5, LOC648987, DCANP1, ARID4B, FILIP1, RHBG, C1QTNF9, IL17D, UBE2D4, SKP1, MDM2, KIF7, TRAV8-1, MRI1, SNRNP200,
RASL11A, ENPP7, FSAF1, COL8A2, DENND6B, PUM1, FAM135B, GIMAP8, ADAR, GOLPH3, BCL9, KBTBD7, EXOC8, ZNF552, PXMP4, NOD1, ZBED4, ZNF513, RBM34, PPIA, DNAJC14, GP9, LINC00028, GRPEL2, LEPROTL1,
PSAT1, SLC4A11, SLC22A17, C1orf198, RAB21, C16orf78, EIF2S3, MMP17, ADGRA2, AARS2, TMEM237, THPO, SH3BP2, TMCO1, CYP2S1, KAT14, ZC3H12A, TARBP1, CASR, LGR5, HTR1A, SCN5A, FHDC1, PPP1CB, DUSP8,
TRIB3, TNFRSF8, ITGB7, SLCO1C1, COLCA1, ARX, SLC7A5, INPP4A, LNX2, SLC25A34, HMGCS1, LMTK1, ATP11A, LINC00112, BMP15, CCNYL2, PGAP2, TIGD4, OR1C1, SEC14L5, TMEM167A, TSPAN2, CFAP298, DRAXIN, MGC27345,
UGT2A3, KRTAP13-1, MMP25, THADA, ELAVL4, SEC23B, PRB4, PPM1B, TMEM255A, PCDH10, DKFZP434A062, TFAP4, CIAO1, RBBP5, WFIKKN1, TPM3, CRADD, BLTP3A, NEURL3, MRPL30, LIMS2, RFX4, FAM99B, LCN12, PROSER1,
P2RY4, NME4, RAX2, NAP1L1, CROCC, GCNT4, VWA8, MIR3936HG, FNDC7, NMUR2, PARD3B, CNGA4, RPTN, RHOH, IRF8, RDH16, LCT, ITGB4, KCMF1, RPS11, BTG2, FFAR4, PTGIS, CAPN15, MAN2A2,
SNRPB2, LOC388882, VPS41, SHISAL2A, PLPPR5, HAND2, HECW1, CST5, IGLV3-10, CRELD1, ATXN7L3B, CNBD2, CACNG6, WFDC5, IRF5, HAX1, GVINP1, PPIL6, PCA3, SLC1A5, MASP1, DLX5, SCARB1, PAQR4, KRT81,
TP73, TMEM277P, SFTPD, TRIM17, TMOD4, NTSR2, WSCD1, TDRP, SYCE3, ATP2A2, MAP4K2, CLCN1, UBE2Q1, LURAP1, CFAP161, LINC01963, PSME3IP1, GALP, SLC27A5, PCDHA2, PTPRN, SERPINI2, ZNF280B, LOC100506431, LINC00515,
PRR12, SLC23A3, WNT8B, PKD1, JTB, DESI2, ATP5PF, NLRP6, AIFM3
